Set: GOBP_NEGATIVE_REGULATION_OF_PHAGOCYTOSIS
Species: Mus musculus
Database: MSigDB 2026.2.Mm, GO biological process
Description: negative regulation of phagocytosis
Exact source: GO:0050765

Members (28):
Pten, Siglece, Dysf, Tlr2, Hmgb1, Sirpb1a, Sftpd, Cd300lf, Prtn3, Fcgr2b, Cnn2, Csk, Tgfb1, Adipoq, Sirpb1b, Atg5, Snx3, Atg3, Sirpb1c, Appl1, Plscr1, Rack1, Pip4p2, Sirpa, Cd300a,
Atg7, Cd47, Syt11
